Transcription factor: Atf7 (activating transcription factor 7)
Species: Mus musculus
Database: DoRothEA
Confidence scale: A (highest, curated) to E (lowest, predicted from motifs or co-expression)

Confidence C, positive mode of regulation (27):
- Arid1a (AT-rich interaction domain 1A)
- Arid1b (AT-rich interaction domain 1B)
- Cmip (c-Maf inducing protein)
- Creb3l2 (cAMP responsive element binding protein 3-like 2)
- Crebbp (CREB binding protein)
- Depdc5 (DEP domain containing 5)
- Dst (dystonin)
- Eml2 (echinoderm microtubule associated protein like 2)
- Exoc4 (exocyst complex component 4)
- Igf1 (insulin-like growth factor 1)
- Kansl1 (KAT8 regulatory NSL complex subunit 1)
- Kdm4c (lysine (K)-specific demethylase 4C)
- Kpna6 (karyopherin subunit alpha 6)
- Mov10l1 (Mov10 like RISC complex RNA helicase 1)
- Msi2 (musashi RNA-binding protein 2)
- Nfia (nuclear factor I/A)
- Pabir3 (PABIR family member 3)
- Phf21a (PHD finger protein 21A)
- Ptprs (protein tyrosine phosphatase receptor type S)
- Snd1 (staphylococcal nuclease and tudor domain containing 1)
- Tcf12 (transcription factor 12)
- Tead1 (TEA domain family member 1)
- Tnrc6b (trinucleotide repeat containing 6b)
- Trp53bp1 (transformation related protein 53 binding protein 1)
- Ube2h (ubiquitin-conjugating enzyme E2H)
- Xpo7 (exportin 7)
- Zfp36l1 (zinc finger protein 36, C3H type-like 1)
